# NONHSAG034083

Organism: Homo sapiens
Source: miEAA, NPInter mature

microRNAs (8):
- hsa-miR-135b-5p
- hsa-miR-205-5p
- hsa-miR-326
- hsa-miR-330-3p
- hsa-miR-384
- hsa-miR-551b-5p
- hsa-miR-760
- hsa-miR-9-5p
